GAD Gene-Disease Associations
Organism: Homo sapiens
Source: Harmonizome
Gene-disease associations curated from genetic association studies

cardiovascular disease; c-reactive protein: CRP
  disease cluster belonging to disease group cardiovascular (Genetic Association Database)
pancreatic neoplasm; pancreatic neoplasms; pancreatitis: CFTR, PRSS1, SPINK1
  disease cluster belonging to disease group cancer (Genetic Association Database)
dilatation, pathologic; heart defects, congenital: TGFBR1, TGFBR2
  disease cluster belonging to disease group unknown (Genetic Association Database)
lung cancer; nicotine: CYP2A6
  disease cluster belonging to disease group cancer (Genetic Association Database)
leukoplakia, oral; mouth neoplasms: ERCC2, GSTP1, MT-TL2, NAT2, XRCC1
  disease cluster belonging to disease group cancer (Genetic Association Database)
cholesterol, response to; dietary fat, response to: APOA1
  disease cluster belonging to disease group metabolic (Genetic Association Database)
neural tube defects and preeclampsia: MTHFR
  disease cluster belonging to disease group developmental (Genetic Association Database)
respiratory hypersensitivity: GSTM1, GSTP1, NPSR1, TGFB1
atrial fibrillation; blood loss, surgical; coronary disease; coronary heart disease: IL6
  disease cluster belonging to disease group cardiovascular (Genetic Association Database)
doxepin metabolism: CYP2C19, CYP2C9, CYP2D6
  disease cluster belonging to disease group other (Genetic Association Database)
carcinoma, medullary; hyperplasia; thyroid neoplasms: RET
  disease cluster belonging to disease group cancer (Genetic Association Database)
hepatitis b and c virus infection: IFNG, IL10, IL2, IL4
  disease cluster belonging to disease group infection (Genetic Association Database)
cholesterol; cholesterol, ldl; insulin; apob: FABP1, MTTP
  disease cluster belonging to disease group metabolic (Genetic Association Database)
complete hearing loss; deafness; hearing loss, sensorineural; sensorineural hearing loss: MT-CO1, GJB2, MT-TS1, NR4A2, SLC26A4
  disease cluster belonging to disease group unknown (Genetic Association Database)
multiple endocrine neoplasia type 2: RET
  Multiple endocrine neoplasia type 2 (MEN2) is a polyglandular cancer syndrome characterized by the occurrence of medullary thyroid carcinoma (MTC), pheochromocytoma (PCC; see these terms) and, in one variant, primary hyperparathyroidism (PHPT). (Orphanet Rare Disease Ontology, Orphanet_653)
carcinoma, squamous cell; leukoplakia, oral; mouth neoplasms; oral submucous fibrosis: PTGS2, TP53
  disease cluster belonging to disease group cancer (Genetic Association Database)
hematologic neoplasms; polycythemia vera; thrombocythemia, essential: JAK2
  disease cluster belonging to disease group cancer (Genetic Association Database)
carotid artery, internal, dissection: MTHFR
iron levels: CYBRD1, HFE, SLC22A12, TFR2
  disease cluster belonging to disease group metabolic (Genetic Association Database)
stroke; thromboembolism: PROZ
  disease cluster belonging to disease group unknown (Genetic Association Database)
cardiovascular diseases; hypertriglyceridemia; insulin resistance; obesity: FABP2
  disease cluster belonging to disease group cardiovascular (Genetic Association Database)
body weight; obesity; weight gain: FTO
  disease cluster belonging to disease group metabolic (Genetic Association Database)
multiple myeloma; pneumonia; sepsis: FCGR3A, FCGR3B, MPO
  disease cluster belonging to disease group cancer (Genetic Association Database)
arrhythmias, cardiac; death, sudden, cardiac; myocardial infarction: KCNQ1
  disease cluster belonging to disease group cardiovascular (Genetic Association Database)
acute rejection after kidney transplantation: ABCB1, IL10, IMPDH2, TNF
  disease cluster belonging to disease group immune (Genetic Association Database)
larger body mass: PPARG
  disease cluster belonging to disease group other (Genetic Association Database)
carcinoma, squamous cell; papillomavirus infections; penile neoplasms: TP53
  disease cluster belonging to disease group cancer (Genetic Association Database)
uterine cancers: BARD1
  disease cluster belonging to disease group cancer (Genetic Association Database)
coronary calcification: CCR2, LIPC, SELE
  disease cluster belonging to disease group cardiovascular (Genetic Association Database)
coronary artery disease; heart diseases; recurrence: MTHFR
  disease cluster belonging to disease group cardiovascular (Genetic Association Database)
